GO term: positive regulation of memory T cell differentiation
Species: Homo sapiens
Database: Gene Ontology annotations
Description: Any process that activates or increases the frequency, rate or extent of memory T cell differentiation.
Identifier: GO:0043382
Synonyms: positive regulation of memory T lymphocyte differentiation; positive regulation of memory T-cell differentiation; positive regulation of memory T-lymphocyte differentiation; up regulation of memory T cell differentiation; up-regulation of memory T cell differentiation; upregulation of memory T cell differentiation
Parent terms: is a positive regulation of immune effector process; is a regulation of memory T cell differentiation; is a positive regulation of T cell differentiation; is a positive regulation of immune response
Regulates: positively regulates memory T cell differentiation
Aspect: biological process
Evidence codes: IDA direct assay; IEA electronic annotation; ISS sequence or structural similarity

Genes annotated directly (5):
- IL23A (interleukin 23 subunit alpha): involved in, ISS; IEA
- HLA-DRB1 (major histocompatibility complex, class II, DR beta 1): involved in, IDA PMID:27591323
- PCK1 (phosphoenolpyruvate carboxykinase 1): involved in, ISS; IEA
- HLA-DRA (major histocompatibility complex, class II, DR alpha): involved in, IDA PMID:27591323
- CD46 (CD46 molecule): involved in, IDA (occurs in regulatory T cell) PMID:12540904

Genes annotated directly: involved in, ISS (4):
- IL12B (interleukin 12B)
- IL12RB1 (interleukin 12 receptor subunit beta 1)
- IL23R (interleukin 23 receptor)
- TNFSF4 (TNF superfamily member 4)
